episodic kinesigenic dyskinesia 1
Danio rerio, Alliance of Genome Resources disease annotations

A dystonia characterized by recurrent brief involuntary hyperkinesias triggered by sudden movements that has material basis in autosomal dominant inheritance of heterozygous mutation in the proline-rich transmembrane protein 2 gene (PRRT2) on chromosome 16p11.

Identifier: DOID:0090053
Synonyms: dystonia 10; DYT10; EKD1; Familial Paroxysmal Dystonia; Familial Paroxysmal Kinesigenic Dyskinesia; Paroxysmal kinesigenic choreoathetosis
Parent terms: is a autosomal dominant disease; is a Episodic Kinesigenic Dyskinesia
Evidence codes: IEA electronic annotation

Associated genes (1):
- prrt2 (proline-rich transmembrane protein 2): implicated via orthology, IEA based on PRRT2 (Hsa), Prrt2 (Mmu)
